Disease: acrodermatitis
Species: Xenopus tropicalis
Database: Alliance of Genome Resources disease annotations
Description: A dermatitis that selectively affects the hands and feet.
Identifier: DOID:2722
Synonyms: acrodermatitides; Acrodermatitis Papulosa Infantum; Acropapulo Vesicular Syndrome; acropapulo-vesicular syndromes; childhood papular acrodermatitides; Childhood Papular Acrodermatitis
Parent terms: is a dermatitis; is a Skin Abnormalities
Child terms with annotated genes: acrodermatitis enteropathica (1)
Evidence codes: IEA electronic annotation

Associated genes (3):
- ccl20 (C-C motif chemokine ligand 20): marker via orthology, IEA based on CCL20 (Hsa)
- ccl20a (C-C motif chemokine 20): marker via orthology, IEA based on CCL20 (Hsa)
- ccl20.2 (C-C motif chemokine 20 gene 2): marker via orthology, IEA based on CCL20 (Hsa)

Further genes annotated to more specific terms (1):
- slc39a4 (solute carrier family 39 (zinc transporter), member 4)
